# juvenile myelomonocytic leukemia

Organism: Mus musculus
Source: Rat Genome Database disease ontology annotations
Evidence codes: IAGP association of genotype and phenotype; ISO sequence orthology

A myelodysplastic/myeloproliferative neoplasm that is characterized by the uncontrolled growth of monocytes.

Genes annotated directly (21):
- Arhgap26 (Rho GTPase activating protein 26): ISO from CTD; ISO from ClinVar; ISO from OMIM
- Setbp1 (SET binding protein 1): ISO from CTD PMID:23832011
- Ptpn11 (protein tyrosine phosphatase, non-receptor type 11): IAGP from MouseDO; ISO from OMIM; ISO from ClinVar PMID:11704759; 3 more
- Nf1 (neurofibromin 1): IAGP from MouseDO; ISO from OMIM; ISO from ClinVar PMID:10094256; 1 more
- Gata2 (GATA binding protein 2): ISO from ClinVar PMID:20040766; ISO from CTD PMID:26457647
- Flt3 (FMS-like tyrosine kinase 3): IAGP from MouseDO
- Zrsr2 (zinc finger (CCCH type), RNA binding motif and serine/arginine rich 2): ISO from CTD PMID:26457647
- Dnmt3a (DNA methyltransferase 3A): ISO from CTD PMID:26457647
- Jak3 (Janus kinase 3): ISO from CTD PMID:23832011 | disease progression, ISO PMID:23832011
- Runx1 (runt related transcription factor 1): ISO from CTD PMID:26457647
- Sh2b3 (SH2B adaptor protein 3): ISO from ClinVar PMID:23908464; ISO from CTD PMID:26457647
- Ezh2 (enhancer of zeste 2 polycomb repressive complex 2 subunit): ISO from CTD PMID:26457647
- Nras (Nras proto-oncogene, GTPase): ISO from ClinVar PMID:17332249; ISO from CTD PMID:19775298
- Rac2 (Rac family small GTPase 2): ISO from CTD PMID:26457648
- Asxl1 (ASXL transcriptional regulator 1): ISO from ClinVar PMID:25741868; ISO from CTD PMID:26457647
- Cbl (Cbl proto-oncogene): ISO from OMIM; ISO from ClinVar PMID:17446348; ISO PMID:19571318; 1 more
- Rras2 (RAS oncogene related 2): ISO from CTD PMID:26457647
- Kras (Kras proto-oncogene, GTPase): IAGP from MouseDO; ISO from ClinVar PMID:11668624; ISO from CTD PMID:26457647
- Csf2 (colony stimulating factor 2 (granulocyte-macrophage)): ISO from CTD PMID:22315502 | treatment, ISO PMID:9389708
- Akap12 (A kinase anchor protein 12): disease progression, ISO PMID:26891149
- Rras (RAS oncogene related): ISO from CTD PMID:26457647

Identifier: DOID:0050458
Synonyms: JMML; juvenile chronic myelogenous leukemia; juvenile myelomonocytic leukemias
Parent terms: is a myelodysplastic/myeloproliferative neoplasm; is a myeloid leukemia
Child terms with annotated genes: Noonan Syndrome-Like Disorder with or without Juvenile Myelomonocytic Leukemia (2)
